galactosylgalactosylxylosylprotein 3-beta-glucuronosyltransferase activity
Danio rerio, Gene Ontology annotations

Catalysis of the reaction: 3-O-(beta-D-galactosyl-(1->3)-beta-D-galactosyl-(1->4)-beta-D-xylosyl)-L-seryl-[protein] + UDP-alpha-D-glucuronate = 3-O-(beta-D-GlcA-(1->3)-beta-D-Gal-(1->3)-beta-D-Gal-(1->4)-beta-D-Xyl)-L-seryl-[protein] + H+ + UDP.

Identifier: GO:0015018
Parent terms: is a glucuronosyltransferase activity
Aspect: molecular function
Evidence codes: IBA biological aspect of ancestor; IEA electronic annotation

Genes annotated directly (3):
- b3gat3 (beta-1,3-glucuronyltransferase 3 (glucuronosyltransferase I)): enables, IEA; IBA
- b3gat1b (beta-1,3-glucuronyltransferase 1 (glucuronosyltransferase P) b): enables, IEA
- b3gat1a (beta-1,3-glucuronyltransferase 1 (glucuronosyltransferase P) a): enables, IEA; IBA
